# villous adenoma

Organism: Caenorhabditis elegans
Source: Alliance of Genome Resources disease annotations
Evidence codes: IEA electronic annotation

An adenoma that is located in the colon and other places in the gastrointestinal tract and sometimes in other parts of the body.

Associated genes (1):
- plr-1 (putative E3 ubiquitin-protein ligase plr-1): implicated via orthology, IEA based on RNF43 (Hsa)

Identifier: DOID:0050869
Synonyms: villous adenomas
Parent terms: is a adenoma
